S-adenosyl-L-methionine:S-adenosyl-L-homocysteine antiporter activity
Xenopus laevis, Gene Ontology annotations

Catalysis of the reaction: S-adenosyl-L-homocysteine(out) + S-adenosyl-L-methionine(in) = S-adenosyl-L-homocysteine(in) + S-adenosyl-L-methionine(out).

Identifier: GO:0180003
Parent terms: is a S-adenosyl-L-methionine transmembrane transporter activity; is a amino acid transmembrane transporter activity; is a purine nucleoside transmembrane transporter activity; is a antiporter activity; is a carboxylic acid transmembrane transporter activity; is a modified amino acid transmembrane transporter activity
Aspect: molecular function
Evidence codes: ISS sequence or structural similarity

Genes annotated directly (1):
- slc25a26.L (solute carrier family 25 (S-adenosylmethionine carrier), member 26 L homeolog): enables, ISS
